# ZNF517 (zinc finger protein 517)

Organism: Homo sapiens
Source: ChEA3 tissue library, innate immunity
Content: genes co-expressed with the factor in samples of this tissue

Co-expressed genes (300):
USP26, PDK2, SH3GLB2, WDR6, JMJD7-PLA2G4B, ZFYVE21, VPS39, BRAT1, CCDC61, STUB1, ZFYVE19, RPL7AP30, PPP2R3B, DGCR2, PROCA1, MESP1, ERMARD, SLC41A3, BRICD5, TBCD, MIB2, NELFB, RPL23AP3, FBXL4, FGF22,
STK11, HSFY1, RP11-367G18.2, RP3-370M22.8, ZNF205, CTD-3145H4.1, AKR1B10P2, ZNF75D, RP11-391L3.5, FAM234A, AC002075.4, BARX2, RP11-692N5.2, TPRN, PRMT8, FAM220A, WIPI2, RPS11P5, RPEL1, ZNF807P, TAS2R4, SRARP, USP17L7, EIF3LP2, HEXD,
RP11-645C24.6, ACTG1P22, RP11-60E8.3, DEFB135, HMGB1P9, EVX2, H1-9P, AC002519.6, RP11-147L13.7, RP11-98D18.7, SLC35C1, CTD-2036J7.1, KLHL31, SUSD5, RPL7AP2, PKN1, AC098831.4, RP11-67P15.1, RP11-190C22.1, RP11-539G18.1, CTD-3233P19.8, RPEP4, BRF1, TACR1, USP17L23,
MT1P3, MAN1B1, RP11-1212A22.7, AC005776.1, RP11-763B22.7, ZNF813, RPL5P3, RP11-793H4.1, AC074338.4, CENPB, RPS4XP9, BTBD2, CTB-50L17.10, PFN1P3, PCDHGA7, SNAPC2, FRMPD3, PLGLB2, RP11-342M3.2, RP11-111F5.2, AC108938.5, SGCA, OACYLP, RPL21P33, NTN5,
H1-10, IGHV3-53, KMT5C, SHISA8, ABCB11, AP1G2, SLC25A29, NOL3, RP11-193H5.8, RP3-399J4.4, AC006386.1, AC012005.1, CRTC3, AP3S2, DAAM2, RABL6, IRF3, ST8SIA6, LYPD6B, TSC2, CLDN10, LOC440461, BMS1P16, RPL21P39, TMEM239,
ELMOD3, TRIM60P18, ZNF768, MIEF2, ZER1, IFNWP2, ZFP37, POU5F2, RPL12P29, MAP3K12, THNSL2, PACS2, DHRS12, RP11-420K14.6, USP20, RPL21P122, RNF187, ENKD1, STK25, SLC4A9, TLE5, SMARCAL1, WRNIP1, PICK1, BRI3BPP1,
HEXIM1, RPL23AP2, CDK5RAP3, GRM7, RP11-889L3.1, WBP1L, CTBP1, CIRBP, NOP53, FBLN7, FTLP6, SLC25A26, IGIP, FNDC10, UGT1A7, RNF208, DNAJC28, HMCN2, ITPRID1, SDR16C6P, ZNF358, CDRT4, DHFR2, AC009487.6, RABEP2,
RSRP1, RP11-311P8.2, CD2BP2, TNPO1P1, RER1, ECI1, ADCK5, RETREG2, RP11-295B17.6, SOWAHD, ZSWIM9, CDC42P1, TMEM185A, PNPLA2, PTOV1, PPP6R2, ZNF682, PIH1D1, KIAA2013, AGBL1, NUDT18, KLK7, PFKL, RNF26, RP4-635E18.9,
TPRG1L, PNLIPP1, TMEM203, TEKT3, RP11-687F6.4, TSR3, EPN1, LRRC27, PINK1, CD79B, TLE2, ZNF446, PLA2G4B, KCTD2, ZNF775, PBXIP1, GPX4, C1orf210, DDAH2, MARK4, NPM1P34, PELP1, WNK4, SELE, CASTOR1,
C6orf136, BEND7, SPAAR, PGP, ZNF10, MIMS2, PRPSAP1, ETFB, LRRC45, POLDIP3, FBXL20, PEX6, MBD3, C8orf82, ABHD8, REEP6, BCL7C, KATNB1, ALAD, SLC22A9, ZNF48, ABCD4, LMNTD2, ZNF587P1, KLHL22,
MKRN1, TEDC1, DCAF5, PHKB, ACAP3, TSSK3, PSMC1P4, COL9A3, ZNF629, TUBG2, FAM184B, DGCR6, GATD1, PCP2, ZNF662, CCHCR1, ISCA1, CNTROB, NUDCD3, ING4, GLTPD2, COA5, AKAP8L, HGFAC, FBXW4,
GNB2, GPR137, MXD4, PRKCSH, PTGES2, GIT1, BORCS8-MEF2B, NFKBIL1, CROCCP2, ZNF821, CUL9, FBXO40, GPR18, PLGLB1, ZNF837, DNAJB2, TRAPPC12, RNF135, FAM163A, CCDC73, TMPRSS11BNL, INKA2, TMSB10P1, GIPC1, ANKS3
